# PTEN (phosphatase and tensin homolog) (part 3 of 5)

Organism: Homo sapiens
Source: GTRD 20.06
Method: at least one ChIP-seq meta-cluster of the factor in the promoter, -1000 to +100 bp from the transcription start site

Bound genes, continued:
AADAT, C1QTNF12, AC020659.2, MAFF, NLE1, ENSG00000221711, EEIG2, AKAP1, NPAS3, PSMD8, SEMA6A-AS2, KCNA2, RDH10, DNAAF10, AL359878.1, JOSD1, TRIP12, CCDC106, EDA, PTK2, MYADM, AAAS, ATOH8, CCNY, ELF1,
ENSG00000259531, ENSG00000224063, NAXE, CTBP1, DACT3-AS1, CYRIB, DOK6, FXYD6, ENSG00000248587, GCOM1, SNN, ENSG00000250264, GTPBP3, UBALD2, HSD17B1-AS1, NTRK3, NOD2, FAM3B, SLC19A3, FRS3, ARNT, SIRT7, HACD2, MIDN, SLC9A5,
FRA10AC1, SPINT1, HSD17B10, LOC100418959, ZNF354C, KRT86, HS6ST3, RAB5A, FARSA, FLNA, SHANK2, ENSG00000164053, LINC01739, GRB10, BFSP1, TNK1, LEFTY1, CHD2, ARPC1A, ENSG00000235151, TIA1, WNT2B, PGM5, ENSG00000282907, ENSG00000231920,
ATP6V0C, HTR5A, KCNS1, ECHS1, NAV1, SCUBE3, TBL1X, CBFA2T2, AL592494.2, SLC38A4-AS1, ABCB1, ENSG00000282413, RDXP1, TOP6BL, ATF7-NPFF, PPP1R3D, PDGFC, NUBP1, TMEM68, FAM89A, ENSG00000244560, CDC42EP4, ENSG00000271119, EIF5AL1, ENSG00000273734,
NOM1, FZD8, UBE2W, ARHGAP4, SGMS1, ENSG00000258881, ENSG00000249673, AUH, AKR7A2, AL008635.1, TSC22D1, FHL1P1, MAPK1, GLUD1P3, ZC3H14, SFRP4, EIF3B, TGFB1, ZMYND12, FIBP, LSM14A, SAMD15, SLMAP, OTOP2, ENSG00000224680,
SFXN1, SLITRK5, RND2, CALCA, RAB37, SMG1P3, FBXO46, DNAJB12, AC005329.2, PJA2, AC008115.3, ENSG00000269961, TEF, GNAL, HMGA1, NEIL2, PNRC2, ZNF736, SSPOP, PPP6R1, TSPAN19, AKT1S1, ENSG00000250316, ZBTB34, MEGF9,
DDB1, LINC01381, BHLHE23, ELOVL7, ENSG00000275038, MCM3AP, ECD, KCNK1, SEC61A2, AK1, CEP128, AC009127.1, JPH3, CRBN, ZNF260, SCMH1-DT, ENSG00000267174, LAMC1, ESRRA, ENSG00000280040, CNOT4, PSMD1, USP24, MAP4K1, METRN,
ANO6, TNFAIP3, ENSG00000253507, NME1, PAPSS2, TIAL1, IRS2, TMEM123-DT, MIR4767, ZNF558, ENSG00000239911, SPART, RAB6B, INTS9, IFNGR2, CHMP1A, ATP13A2, GPX6, TRUB1, MXD4, POLG, GRIN1, PTPRN2, ZNF454, MAP3K5,
CLCN7, RPS20, ARV1, ENSG00000251802, MIR196A1, LRP4, CRAMP1, LOC100287290, NLRP2, DPY19L2P1, OR10A3, NDUFS2, HMBOX1, RNF213, GBP5, MED20, ENSG00000204055, ACTG1P25, RNF38, FBXL13, C3orf52, SECISBP2, IRF3, CHD5, RIC3,
PGR, SLC12A7, ABHD6, MAP3K9-DT, DVL3, ZBTB26, CRLF3, ANGPTL6, CLN8-AS1, RN7SKP248, SYNPO, GTSE1-DT, RAD51D, FNDC11, ENSG00000240006, ENSG00000233183, BMPR1B, ENSG00000203321, ENSG00000271888, ENSG00000249141, AL139288.1, CACUL1, RAP1GAP2, STK17B, CEP41,
ENSG00000261130, EMP2, RNU6-49P, TRIB1, NOC4L, LYSET, TMEM60, IGSF3, ZNF408, VARS1, RXYLT1, SCN3B, NR1D1, ENSG00000257225, ENSG00000141858, WDR45B, LINC02179, CDCA2, ATPAF2, ADCY2, AMDHD1, CTSA, HAPLN4, FAM222B, PSD4,
BUD13, ZNF83, ZBTB40, JTB-DT, AQP6, CADPS, GRM8, RPL29, ZFYVE16, SH2D4A, ZNF106, SIK3, SEC23A-AS1, PDXDC1, PLAA, DNTTIP1, PCDH17, URB2, LINC01914, PVT1, SPPL2A, P2RX6, HK2, ASB7, SHC2,
ENSG00000184012, PDP1, OR52J2P, LINC02377, ZC3H8, MVK, INTS6P1, NANS, PCK2, TYSND1, RARG, TAMALIN, PPP1R26P1, FAM107A, ZNF280D, MET, FNIP2, SPECC1-DT, ARHGAP1, HTR4, LINC01697, ENSG00000234699, NFYA, FKBP11, MRGPRG-AS1,
NOL4L, ENSG00000232380, KIF3A, AZIN1, PSMA3-AS1, COLCA1, PPP1R14B, EPB41L4A, DNAJB6, CXCL1, ELF4, ORC3, HMG20B, TLK2P1, CENPS, SDC4, ENSG00000213362, TMBIM1, ATE1, PPP1R14B-AS1, RNA5SP74, MAPK8IP3, IDH3A, GFI1B, PTPN18,
CDH8, ENSG00000272154, ZBED5, ARSD, HCG15, DEAF1, MED23, MPO, ENSG00000262481, POLD3, PFKFB3, ASIC3, ENSG00000236165, DPYS, ARHGAP36, LGI3, TUFM, ECE1-AS1, CTNNA2, IL5RA, RALBP1, DUSP23, ARHGAP42, ENSG00000223458, DPH6,
DENND2D, CLDN6, SPRY2, TPTE2P7, SUV39H2, RUSC1, TMEM120A, SLC25A28, FAM66C, FAM193A, TIPARP, RET, AC005392.1, TARS2, EFHC2, TXLNA, PROKR1, RNU6-869P, CD151, CCDC167, LOXL4, ENSG00000280187, HARS2, PLA2G6, ENSG00000265028,
IMMP2L, HBEGF, ENSG00000215477, LINC02361, HPS6, DMAC2, ENSG00000233328, VPS8, GNG12-AS1, TYW1B, BORCS7, AL390860.1, PLXNA1, TEX2, MRPL34, ENSG00000268751, SYNDIG1L, RBM24, IFIT2, ATOSA, TOM1L1, KIAA1191P2, CCL27, ENSG00000255138, ECT2,
AP003119.3, NOSIP, ENSG00000280221, C19orf47, AC134043.2, SERGEF, ATG7, CTSC, UCK1, TRNP1, CHRNA7, LINC02846, CHRNA6, SNX8, IRS1, ZNF511-PRAP1, MIR4515, ENSG00000197912, OGFOD2, MLLT10P2, TWSG1-DT, DLG5, SMKR1, TMEM179B, AP001062.1,
ENSG00000183148, CBR3-AS1, PON2, PRELID1P1, CCDC9, CTNS, RNF19A, JSRP1, ENSG00000234355, MARK4, EGFL6, ADGB-DT, PCSK7, ENSG00000273908, CORO6, MIR544A, WAS, NRDE2, NKX6-2, SLX4, ENSG00000253224, AK3, SPOCK1, MXRA5, APC2,
BATF3, COQ4, SLCO5A1-AS1, USP42, YWHAG, IL17RC, GATAD2B, LOC101929494, EXT2, SH3GLB1, MED30, ENSG00000276141, FBXO44, PDE4D, MZT2A, ENSG00000260526, PJA1, PRKCH, CHST1, SCAND1, HINFP, SCLY, KNTC1, ARHGEF17, AL354811.1,
FAM87A, PTPN3, HSD11B2, PPP4R3B, CNTD1, NDNF, GNAT2, NOS3, SULT6B1, SLC49A3, CIAPIN1, ICAM5, ARHGAP40, SLC29A3, SLFN13, DMTF1, TWF2-DT, PCGF6, JADE3, ADAMTS17, PGPEP1L, TPST2, HMGN1P32, SELE, AL392046.1,
TMEM79, PPP2R3C, AC064801.1, TAF9, CDIPT, RNU6-554P, COMMD4, ENSG00000218793, SMAD3, ENSG00000249116, C11orf24, RRAS2, FZD4-DT, AL355303.1, DNAH2, SEMA6A, HCN2, ENSG00000145979, RPL21P92, RUNDC3A, STIM2, ENSG00000275468, HDAC4-AS1, SEC14L4, SLC41A3-AS1,
ARHGEF4, ENSG00000225398, MYO9B, ARFGEF3, CRELD1, KCNIP4, NXPH1, MARVELD1, IL13, NUDT19, EPHA5-AS1, ENSG00000228201, SLC26A5, AC005597.1, CSNK2B, LTBP1, KHK, CNN3, ENSG00000264527, GINS3, SERTAD3, KCNB1, LRP8, MACO1, SUGT1P1,
HERC3, KLHL22, TOR1A, ENSG00000258568, CLPTM1, LHX4, PLCH2, SMARCC2, NPFF, RTKN, GLUD2, GRM6, FBXO11, DYDC1, AL445645.1, AC108693.2, COL9A3, NDUFA10, FEZF2, PRKD1, YBX3, ANKRD17, COX7A1, ARMC1, PRKAR2B,
TMEM87B, TUB, MSR1, AL049870.3, ENSG00000259685, CXCL16, OMA1, MED27, HSPA12A-AS1, ENSG00000273155, ENSG00000158747, SH3PXD2B, RBM45, ARFGEF1, PRR14L, AC104071.1, TIGD6, ZBTB2, ATAD2, GPR137B, FLOT2, TTYH3, SPAG6, STK4-DT, FGF20,
ITGA9-AS1, AC099811.5, NIPA1, ENSG00000215326, AC040934.1, DOCK7-DT, AC034213.1, DIP2A, MIR4488, MRLN, LIMD1, AC006449.6, KPNB1, TAB1, SUGT1-DT, SNX15, ENSG00000256825, PDS5A, RSBN1, KANSL1L, DRAM1, BEAN1, STIMATE-MUSTN1, MIR3665, NAA38,
ENSG00000213642, ENSG00000272172, CATSPER2P2, ZNF646, ENO3, SLC22A31, ZBTB44-DT, Z99943.1, CSTF3-DT, ENSG00000254727, AL161729.1, MT1H, SYBU, SEC24B, ACP6, NAGLU, ENSG00000259603, NARF-AS2, IAH1, LRRC57, LOC102723413, CHD9, ENSG00000257489, FOXI3, GAMT,
SYNE2, PDZD4, LOC124906712, IFT74, CROCC, ROCK1P1, KLHL13, FAM228B, FBXO2, XRN1, DNAJC1, HSD17B12, SELENOF, C2orf76, GPR157, FAM120AOS, ZNF587B, CPED1, GUSB, NDUFAF3, TAF10, MRPL51, EIF4E3, MYBPC1, SDCBP,
ZNF747-DT, SLC26A10P, FBXW4P1, NEK2, ENSG00000267157, ENSG00000242119, ZNF670-ZNF695, RPS3, ENSG00000226419, SLC9D1, EIF2A, MACIR, DGKE, CSPG4P13, PREX1, SYPL1, C1QTNF1, DYNC1I1, C19orf38, NF1, HOXB2, PAK6-AS1, RETSAT, LIMK1, FES,
UQCR11, ENSG00000223799, PABIR2, AC022182.1, SIX4, ZNF582-DT, TYRO3, PLAT, GALNT17, PLCB1-IT1, TP53RK, DIRAS2, HTR6, AL160313.1, HLF, BTBD7, EPB41L1, STARD9, ENSG00000278531, KNOP1, ZDHHC8BP, CEP135, MALT1-AS1, ENSG00000267303, AC079790.1,
RAX, ENSG00000280367, TSPAN10, RFXAP, TRAPPC5, GDPD5, SCG5, CNKSR3, FADS2, ELP2, AC093503.1, ENSG00000277112, MATK, CSGALNACT1, GAPDH, ENSG00000282996, COL16A1, ZFAND5, A1BG-AS1, HNRNPU, VAMP4, ACAD10, ARIH1, BRCC3, CCDC69,
ENSG00000232063, MIA3, COMMD3-BMI1, SHISA5, TOX3, IL10RA, PPIE, ENSG00000251604, ZFYVE9, PRDX1, UBE2I, DRC9, CHPF, PLAC9P1, SLC51A, MIR152, CNTNAP2, DOCK11, AL158211.3, MISO1, BX323046.1, OIP5, ENSG00000278592, PRDM16-DT, NOTCH3,
CAPN5, DRD1, FHIP1A-DT, ENSG00000259827, RETREG3, AC008443.4, MFSD1, TSPO, ENSG00000228782, ZNF778-DT, WDR5, CORO1C, URM1, MAN2C1, CCDC62, AL691515.1, ST3GAL1, ENSG00000279172, SPIN3, CXXC5, ENSG00000232480, DCUN1D1, FGFBP3, PPP3CB-AS1, ATP5MF-PTCD1,
ENSG00000270149, TMEM129, HSD11B1L, PPOX, UBQLN1, AIRIM, RSL24D1P3, KCNK3, PSTPIP2, TMEM45A, KALRN, GAS2, RAD17, DENND3, ATXN1, SSPN, RYK, CLGN, RANGAP1, ENSG00000260382, TMEM259, ACTR10, IPPK, HSF2BP, ADAMTS3,
YDJC, TLE5, ENSG00000240761, EIF2S3, RAPGEF6, TMEM267, ASPHD2, AL392172.1, CLVS1, YBEY, MAP4K2, ENSG00000277878, MYO18A, CYP39A1, RPS4XP16, AC098934.4, LINC01194, SNX9, AL513327.1, STRIP2, CENPT, ACOT11, RB1, TOMM20L, PLCB4,
TMPO, AC069542.2, PIGK, INSL3, ATXN7, MDFIC, KCNQ4, ZNF433-AS1, ENSG00000269800, ENSG00000225446, CHRNA5, ZPBP2, DPF1, MSC, FAM120B, GDF10, LHFPL6, LOC124905069, MYRIP, ENSG00000230084, HPCAL1, CIMIP5, SOBP, SNORD60, TMEM131,
FKBP3, LIPT1, PTPRO, SF3A3, KRTAP5-AS1, SOX18, PEX5, ABI2, LMO1, ENSG00000279601, DENND4A, MSN, AC016405.2, ANKRD13D, NTSR1, AC099343.2, ZNF598, BOD1, EFNA4, MIR663B, FGD3, LMLN, ABCC1, ENSG00000254271, ZNF384,
PIP5KL1, ENSG00000183514, SH2D5, SLC35F5, EIF4E2, ZNF358, PTPRT-DT, GMEB2, ENSG00000245662, TMEM256, ARHGEF40, LINC03033, RPL7AP8, ENSG00000230039, ACTA1, BCL2L11, ENSG00000240063, LARP1BP1, PAGR1, MBD3L1, NRBF2, CACNB1, NUTM1, PKD1P6, TEDC2,
GAREM2, GMCL1, CLDN14, THSD7B, KRT10-AS1, LETM2, TRIM65, AL359710.1, ENSG00000223723, ADGRG4, CXXC1, RER1, PARGP1, MSH3, APCDD1, ARL16, ENSG00000250238, ENSG00000263219, EIF2D, EIF3J-DT, ZFAND2B, TCEAL4, MIR3926-2, TENM4, ENSG00000250448,
SNORD15A, AL109976.1, MTOR, ORMDL3, P4HA2, STARD6, ENSG00000206417, CD6, AL357078.1, SYT3, ANKRD30BL, TRIM32, KLF3, ENSG00000279128, KIF18A, ZNF565, TOR1B, GET4, CIPC, ENSG00000265136, CYP27C1, PRRC2A, ADAMTSL1, DDX18, TGM2,
TDRD3, MKX, ELF2, LAMA5, ENSG00000260669, GSK3B, ENSG00000258741, CLK3, ZBTB24, PACRG, AC009403.2, NIFK-AS1, SLC41A2, GLB1L, PTCH1, PRSS56, BICRA, GRHL3, AC104564.4, RRM2B, GFRA3, SUV39H1, H1-9P, PRICKLE2, REM1,
MRPL24, GFM2, RNF187, MCM9, ARB2A, FBXO22, HCG9, RAD21, GABRB2, LINC02193, ZNF429, REL, LRAT, DDAH1, KCNJ4, SETD1B, DDX1, WDR35-DT, RN7SL346P, ENSG00000267598, ANKIB1, ENSG00000261717, MRFAP1L2, LRRD1, CRYBA2,
AZIN2, LOC107984918, GLRB, INSYN2B, PAXIP1, PIGX, RHCG, LOC100505942, MIR5188, RCAN1, CREBBP, ENSG00000236118, ATG101, ZNF362, CDH13-AS2, ENSG00000280132, ZNF704, DNLZ, TRIM56, LOC124904048, BSDC1, CDYL, ZNF155, HSPA7, ENSG00000279409,
NRBP2, SLC4A10, VWA8, EFR3B, ENSG00000231069, GIN1, ENSG00000272459, LMO2, LDHAL6A, CIAO3, AGPS, GCH1, RORA-AS1, SELENOM, BOLA3-DT, SEL1L, FIZ1, ACTN3, LMO7, AC005225.2, KRT18P55, ENSG00000280168, MREG, ENSG00000213232, ZNF562,
CEP112, CDCA5, FAR1, DSCAM, RCAN2-DT, TGFA, SNX5, ENSG00000213866, ACY1, LINC00567, ABCC2, NEDD1, TRIM11, MIR4453HG, PYCR3, ZNF333, COXFA4L3, THRB, FAM135A-AS1, RPUSD3, EPHA6, VAMP2, DBNDD1, FEM1C, GNPTG,
STYXL1, BLTP3B-DT, ENSG00000249189, SLC7A4, FBXL8, PRUNE2, PGAM5, UBL7, IRAK2, ADAM9, SBSPON, EPB41L5, NUTM2A-AS1, RSRC1, AP003419.3, AC244517.11, ENSG00000229539, RBM26-AS1, HDGFL2, PI4KB, KMT2E, DNM2, LOC100422189, PLPP2, RNU6-173P,
ENSG00000227288, ATP8B2, ENSG00000235510, AL445288.1, ENSG00000224277, LINC00847, DOK5, ACSM3, HMGN2, KDELR3, NPAS1, CENPB, SLC39A10, SLC35B3, ASPHD1, SRGAP3-AS4, ENSG00000186047, DYRK3-AS1, PSMB5, SMG1, ATAD2B, CCDC148, ENSG00000225169, HGS, ANKRD9,
GNL3, DENND5A, BANP, ESRRG, GZF1, ENSG00000261197, ENSG00000233437, H4C8, ENSG00000164616, ENSG00000228485, MCF2L2, PGS1, RING1, RPAP1, GPAA1, NFATC4, FRAT1, RNA5SP528, ENSG00000258728, ENSG00000253799, ADPRHL1, ALG11, NAPA, NKD2, ENSG00000253198,
SHOX2, METRNL, NDUFS6, DYNLT2, TNS3, PREX2, ANXA4, GML, RPS6KA3, CNN1, DNAI7, TREX2, KCNH6, ACADL, OR5AQ1P, DLX2-DT, ZNF592, WRNIP1, AC009117.2, AL137856.1, A1BG, ENSG00000253118, LINC00327, MIR203A, C7,
ENSG00000255136, ATXN3, AC112236.2, RAI2, TXNDC17, RECQL5, FRMD5, BCL11A, MTX1, AC022154.1, ENSG00000233673, SLC6A12, ENSG00000255508, PCMTD2, DNAJB4, HGH1, FAM47E-STBD1, INSM1, LINC01143, DNAJC25-GNG10, LBX1, LINC03008, MIR4487, GNA15, KCNAB2,
FZD4, ELMO1, TPRN, BLVRB, MIR128-1, FEZF1-AS1, LRP12, GTF3A, ATP8B1, KIF2A, EMX2OS, ATG9B, NSUN7, FAM234B, SPINK13, AQP5, DDX17, SCARB1, RGPD3, NCDN, B4GALNT1, ESAM-AS1, HLA-DPA1, ZNF689, TIMCC,
ZNF622, ZNRD2, HNRNPA2B1, CLTA, CDC42SE2, PDCD5, IL11, CCNJ, AL160291.1, LRRC8B, ZNF773, PBLD, AC018653.1, GAL3ST3, TMEM233, UBE2R2, TAX1BP3, PRKX, C2orf69, CCDC88C-DT, RNF168, VEGFC, SLCO3A1, ENSG00000261595, THOC3,
LINS1, RPS2P55, POLR3E, METTL18, LONRF2P1, TJAP1, CSAD, MAP4K4, ZNF107, TSC22D4, CELSR2, IP6K1, IGF2-AS, VDAC1, POM121, ENSG00000214077, MXRA7, EFNB2, TLK1, BCL7C, PSMG3-AS1, DHX29, TBCCD1, NPHP3-ACAD11, ZFPL1,
ENSG00000283663, ZMIZ1-AS1, SPSB3, SNX30, EZR, ETV7, MFAP3, LRRC78P, ENSG00000259319, RBBP4, CEP250, ENSG00000253866, ZFP1, SPOCK3, DNMBP, HOXD11, ENSG00000213160, SNX17, MCPH1, RRAGC-DT, DHPS, JMJD7, RTN4IP1, AL161669.3, AGXT,
CHD1, MEF2C-AS2, RAB33B-AS1, TPGS1, PRRT1, BX255925.1, FAM131B, AC079610.1, ENSG00000249421, NUTF2P6, SMIM13, ADRM1, SELENOV, ENSG00000256951, MRPS5, THYN1, ASPH, TVP23A, TAC1, ISL1, TMEM214, CRABP1, GSKIP, PGM5P2, HMX3,
SPMIP4, PPP1R3F, LZIC, Z99774.1, IFI27, AC091588.1, ENSG00000223920, ENSG00000236124, ASAH2B, LINC00237, AC027243.2, AMBRA1, PAQR9, ANKRD20A18P, CHGA, ENSG00000265982, ENSG00000265888, ENSG00000273047, ABHD18, SIDT1, ENSG00000279363, AC016027.1, MIR9-3HG, PDXDC2P, AC004771.3,
CLEC4C, ENSG00000239969, DNMT1, ATP6V0A1, CLPTM1L, ENSG00000187952, SGK2, RNF34, SCAMP5, GDPD2, AC012531.1, ASIC1, AL590787.1, POLR2H, ENTPD4, FXYD7, HPRT1, NAT16, LGALS3, FAM225A, CEBPA, TCERG1L, WRAP73, PDGFB, PGAP6,
TMEM18, CSNK1E, CPNE8, ENOPH1, VEZT, METTL15, ARHGAP28, ALG2, PRRT4, RNF157-AS1, ZNF217, ENSG00000224555, CYB561D1, ANLN, MIR202HG, TMEM86A, EMILIN1, SCAMP1-AS1, LINC01757, HPGD, VWA5B2, MISP3, CTU2, MAP7-AS1, BIVM,
MSRA, NCS1, MLLT1, RNF4, CYTL1, YEATS2, ENSG00000223878, C19orf73, SUPT20HL2, ENSG00000275645, LINC01362, UAP1, TBC1D23, NEURL2, ZNF34, TENM2, NRSN1, SPRED3, GON7, LOC100128093, SNRPD3, ENSG00000273106, ENSG00000259171, OR51R1P, AC090912.1,
BRAF, UBE2Q2, LINC02288, PPWD1, CBX3P2, SUPT16H, PRXL2A, RPS2P5, RNU6-693P, MAP3K13, ENSG00000259655, DOCK10, WNT3A, ENSG00000226564, DNAJC5, SPINT2, BTNL9, PODXL, SLC19A1, CRISPLD2, MTMR12, MT1G, TACC2, POU2F1, MRFAP1,
PDE4D-AS1, TRIM14, ENSG00000274605, PPP1R2B, AKAP10, GRIN2C, CD47, ENSG00000234695, NELFCD, KRT81, CDK14, ZNF331, CHAF1B, ENSG00000176700, DCAF12L2, EPB41L3, TMEM178B, ZBTB11-AS1, B3GNT4, KDR, C11orf91, TMEM87A, RAB24, TNRC6B, ARIH2,
WDR87, ENSG00000232504, NDUFB2, LINC01503, ANKMY1, CCDC66, NACA4P, AC008734.2, GFPT2, MARS1, ZSCAN29, HPS4, MME, ENSG00000274934, LOX, UQCRC1, AC011445.1, BBX, JPT1, FAM131A, STARD10, TMEM154, LRRC27, CENPM, RBM15B,
TMEM253, GPR137C, ENSG00000233918, TFAP2C, PPIL4, MTPAP, ENSG00000168852, GNAI1, ENSG00000264443, ENSG00000235316, ENSG00000174840, RNF214, IGHV1-2, GEMIN6, EFNA5, PRMT3, TLX3, LINC00351, ENSG00000268061, KDSR, EPB42, DYNLRB2, PRDM10-DT, SLC35F2, TIPE3,
ENSG00000159216, C1orf74, RAN, NINJ1, RHOG, EXOC4, ZNF469, BMPR1A, KCTD12, ENSG00000206832, SNRPF-DT, AKAP2, RNF207, TOB1-AS1, PABPC1L, CNTRL, FFAR1, ANO3, ENSG00000248394, NHERF1, PENK-AS1, BUD13-DT, ZNF19, ENSG00000237436, PHOSPHO1,
ZFYVE1, TRIM44, ENSG00000203441, ENSG00000276116, FLII, KCNQ1, WHR1, MIR1244-4, TRPM2, PIP5K1C, FBXO47, CYB561, LINC02204, ECT2L, DOCK4, TRRAP, NHLRC2, ECE2, SLC41A1, ABHD14A-ACY1, ENSG00000282502, APP, LRRC10B, UGDH-AS1, ASCC2,
IGF1R, FBXO6, LINC03057, TP73, ENSG00000272933, AC005288.1, DST, USHBP1, RSPH14, ABCA17P, MTRF1L, NSUN3, PPP2R5A, GSDMD, PGBD2, RPL35A, AGAP2, ENSG00000226200, LSM5, CGNL1, HELT, NKD1, ENSG00000224043, SRR, CCKBR,
ZNF302, RNMT, METAP1D, MAMSTR, ENSG00000272692, SLC25A45, TNPO2, AL365295.1, PLBD1-AS1, MIR525, STAT5B, SLC25A32, SETBP1, ENSG00000230500, TRIP10, KLF11, ARRDC3, MBOAT7, SH3BP4, LINC01260, ENSG00000230690, ACSL4, DMRTC2, AL645939.4, AP2A2,
ENSG00000213904, ATP4A, RNF227, MTF2, HMGB2, PRR23A, DDX25, TMEM132D, RPL26L1-AS1, ENSG00000234281, TUSC2, LHCGR, ZNF890P, AGBL2, DLX4, TTC7A, ENSG00000227398, SOCS6, ENSG00000215802, PNPLA7, SMYD4, ENSG00000144455, AC104695.3, TGIF2, AL390066.1,
ENSG00000256073, UBL7-DT, AC008406.3, ENSG00000258982, KMT5A, MCOLN2, SDHAF3, KCNK12, EPS8L2, ENSG00000277119, NR0B1, RPS4XP11, NIPA2, SLC71A1, AP000894.4, RUFY3, KRT87P, RASSF4, SETD5, MINK1, TMOD2, SLC30A2, METTL2A, TRIM33, AC133552.5,
SYNE4, LRPAP1, PPME1, MAP1LC3B, ENSG00000233509, ITPKC, STXBP1, CEP15, ENSG00000259144, TRMT13, PIK3AP1, UBQLN2, DYNLT3, LINC00174, RGS20, RPL22, B3GALT4, KCNK6, P3H2-AS1, ENSG00000267153, COMMD1, ENSG00000233058, ENSG00000233827, ENSG00000227036, GAN,
CUL4A, ENSG00000260233, MIR449C, RUBCNL, RAB22A, SOD2, LPGAT1-AS1, PI16, LINC02518, ENSG00000236107, FOXI1, ZFPM1, ENSG00000198134, TRAPPC14, ENSG00000203546, SLC33A1, TRMT2A, MIR378D2HG, MIR212, TBC1D30, METTL23, ETHE1, CRYBG2, ADD3, TUT1,
AL139412.1, PGBD4, RAB42, TBXAS1, SIRAL2, LDLRAD4, JMJD6, WASF1, ENSG00000272980, RARS2, KIF11, NGB, SCARNA20, DNAJC19, SH2D6, DUSP1, TOLLIP, AC244517.4, MIR130AHG, ENSG00000272853, NKX1-2, SINHCAF, RSAD2, PCDHA8, NIBAN2,
CAND1, PKP2, DMRT3, STAT5A, GTF2H4, DENND11, HSPE1, AL022322.1, EEF1B2P8, PARD3B, JPH4, MIR4638, CDIN1, DENND2B, AC144836.1, HIPK1, ELOVL2-AS1, HS3ST1, RGS11, CPSF7, ENSG00000260927, CANT1, ENSG00000257319, ZNF821, FIP1L1,
AC009804.2, TMEM215, CDC20B, ENSG00000259066, SNAI3-AS1, SH2D3C, MPC1L, ENSG00000237643, BICD2, SNHG32, APPL1, AC127002.2, HOXA6, AJUBA, BTG3, EYA2, RPRD1B, ZNF605, MIER1, AGBL5, SPATS2, RPL6P7, ASTN2, PIDD1, FRMD8,
AL627171.1, UBE2D4, ANP32BP1, PANX2, CHFR, SLC32A1, AC067930.1, CCT5, CTSD, CCDC77, CMTR1, INVS, CSRNP1, WDR70, ENSG00000180150, UNC5A, USP28, CLCN6, USP46-DT, CTDSP1, SLC68A1, KCTD19, MAPDA, ENSG00000242411, POU2AF3,
PPARA, AC084864.1, MBD2, MKI67, IDH1-AS1, ASZ1, NAGS, RHOB, PRKRIP1, SFTA2, PATL1-DT, MCM4, GIGYF2, FIGNL2-DT, NCAPG, DALRD3, PIGB, ZIC5, RAP2A, NIPSNAP2, ENSG00000259164, PKP3, LOC107984643, PRDM2, SPIN1,
ZKSCAN8, AKT3, FOXA1, UHMK1, AC135050.3, ADAMTSL3, ENSG00000105793, AAGAB, ENSG00000270405, ENSG00000270761, TMEM74B, CISD1, DAPK1, TNIK, ABLIM2, DLGAP3, DPYSL3, LMO7-AS1, ENSG00000249360, C3orf80, CRACR2A, LOC400622, PHF8, CEBPG, NEFM,
SOWAHB, TELO2, ENSG00000273270, ANKRD20A11P, RN7SL471P, CPAP, CACNB3, ACVRL1, SESN3, STAC, CCDC18, ENSG00000235910, MIR7-3, F10-AS1, STOML2, NEK3, DPH5, TLN2, ATP2C1, USP43, CCNYL6, PXN, RNA5SP205, ARL2BP, ERO1A,
TEX38, AC007384.1, ATP2C2, CDK9, CEP78, MYH11, SOX7, BCL7A, TMEM11-DT, KSR1, MON2, ROR2, AC027682.6, CDHR2, AC010468.2, RN7SL32P, POLR2I, TFDP1, HELZ2, PTPRF, ENSG00000261461, ENSG00000248909, DAB1, BRAT1, ENSG00000261071,
PRSS55, RP9, ENSG00000268148, RGS12, TRPC6, AC005746.2, KIF4B, TCP1, LYPD6B, ENSG00000232687, ROR1, FAM76AP1, N4BP3, CSTF2T, SCHLAP1, CFLAR, ATP2A3, ENSG00000255166, MROH6, VPS16, EFHB, KREMEN2, CARNS1, TLE2, CACNA2D1,
LINC01815, FGF8, WDR88, SAP30-DT, RAD51AP1, ENSG00000178660, HTT-AS, SYCE1, PROSER1, ACOT2, AP003419.2, ENSG00000169093, KIF17, CDR2, PGAP1, ALDH18A1, MTG2, NLRP1, DGKI, SNORC, WT1-AS, SNORA21, MICU2, NPHP3-AS1, ZNF213,
CDC42BPG, AL162171.1, AP003559.1, MIMT1, HDLBP, DTX1, RPL26L1, EHHADH, ENSG00000271711, SLC4A2, ENSG00000225510, LINC01231, CPVL, BAALC, NR1H2, ENSG00000274269, TNFRSF19, B4GALT7, KMT2A, AC113189.1, LACTB, SNHG10, HMGN1, ENSG00000259010, SEZ6,
RAPGEF1, ECH1, AC006483.2, SLC44A2, ANKRD13A, PGBD5, SH3RF3, C8G, TTC21A, MYO6, AMPH, GDAP1, CPNE5, ADGRB2, ENSG00000279725, ITGB3, MAGI3, ANKRD50, RGMB-AS1, ENSG00000270604, H1-8, HK1, CLDN5, MRFAP1L1, VPS53,
TRAF3, KIN, LNCOC1, CGAS, ZNF18, ARHGAP21, YRDC, PPCS, HDIP1, AC091979.1, RSRP1, FAM149B1, EPO, CYREN, ABHD17B, ASPA, ENSG00000224441, MMS22L, ZNF500, KF456478.1, MCAT, AKNAD1, TSN, MRPS31, AC100835.1,
SLC25A25, ENSG00000273046, ZDHHC22, TXNRD2, KCNK10, LOC100130587, DNAAF9, PPP2R5B, ALG1, ZNF439, TTYH1, TMEM135, AC126177.3, ENSG00000258290, FAM186B, LENG8, RRS1-DT, ENSG00000226856, N4BP2, ADAMTSL2, ENSG00000241621, APLF, ENSG00000259251, ENSG00000232789, FAN1,
NT5M, PPP6C, HACL1, SNCB, AC024267.6, SIGMAR1, HERC6, RPGRIP1, TSPAN12, MIR149, PIN1, GALNT2, DNAJA2, CHN2, FAM220A, ENSG00000254635, YWHAQ, KCNIP3, PCSK6, CNOT11, RNA5S12, PPP1R9B, AC009133.4, SBF1P1, TMEM167B,
HAS2, ST8SIA2, ARHGAP12, GANC, CELA2B, ENSG00000253227, CNTNAP3B, CNEP1R1, ENSG00000259996, GMNC, PLSCR3, CYP4A11, AF129408.1, LOC101927687, ENSG00000262633, PXMP2, TOP3A, TRIM41, TARS1, ENSG00000203414, FIRRM, RUFY2, ENSG00000238132, SLC45A4, SLC9A8,
AF186192.3, KNDC1, SDHAF2, ENSG00000273345, ENSG00000236869, ENSG00000224540, FNDC3B, ENSG00000235790, FBXL19-AS1, ATP5F1E, IFT88, KCNJ10, RNF103, SLC9A2, ATRN, GJC1, LETMD1, TMEM201, GRID2, LPIN1, ZNF470-DT, PRCP, EFNA3, REST, FBXO41,
GAREM1, ARHGAP32, STK3, CNTN2, NCOA3, ENSG00000263958, PPM1A, PCBP1, RIPOR2, TRIM25, RHBDF2, U95743.1, DDOST, LINC01460, IRF2, SUFU, PTMAP5, UBXN6, FOXC1, GUSBP2, ENSG00000215237, TTC23L, EIF2B4, TNRC18, NAB1P1,
LINC00664, RAB11FIP3, SH3TC1, ENSG00000226553, DDN-AS1, SYNGR3, LINC01398, ADRA1A, ADCYAP1, NECTIN3, NCK2, CC2D1A, AC106789.1, POGZ, RELA, NAA50, NKX1-1, OXER1, IPO8, SFR1, LINC02504, DSC2, SEC31A, CAB39, ITGBL1,
SPG21, SH3YL1, ENSG00000225511, TTC1, ENSG00000259843, AIF1L, RNA5SP77, ENSG00000278404, UHRF2, PARP1, SLC35G3, ENSG00000254479, DPP7, PTENP1-AS, MAP3K11, TUBGCP5, HEATR5A-DT, SLC25A30, FCGRT, LINC02028, DSP, ENSG00000266036, NSD2, CCDC85C, LOC105372705,
COQ8B, DNAJC11, KNL1, LIMA1, RNA5SP304, BCL2, ATP6V0D1, EDN1, KIZ, ENSG00000228536, ENSG00000232491, ZBTB48, ENSG00000225880, MRPS25, XXYLT1, ENSG00000275294, NRSN2, DCUN1D4, TLR5, CORO7, DPM3, HSD17B1, CBX7, AC051619.8, TAS1R1,
ISOC1, LINC01273, PKDCC, MAD2L1BP, AP1B1, ULK3, ASS1, LRRC9, PRPS1, ZDHHC11B, NPM1, RTL6, ASB6, NDUFB9, SP8, AC243773.1, ARPC4-TTLL3, TSHZ3, RPS4XP4, TOLLIP-DT, GMPR, ARHGEF2, UBE2K, TRIM22, ENSG00000232702,
ENSG00000236437, PGM5P3-AS1, ANKS1B, ZNF664, GREM2, MAP2, CATSPER2, LASP1, FBXW7, BSN, ENSG00000267239, THEM6, CDC34, CILP2, ZNF341, RBFOX1, PLXNA3, HIBADH, ENSG00000225574, ENSG00000278822, ENSG00000268723, ENSG00000272772, AP003680.1, ENSG00000227195, DCXR-DT,
ZNRF3, MIR6853, ZNF426, ENSG00000255234, AMZ2, ENSG00000276058, PRICKLE4, CD200, CFAP300, PCSK4, INSRR, PYCR1, NIPSNAP3B, SEC11A, GMCL2, ENSG00000230997, MALT1, DEDD, NT5C1B, AC009560.1, WASHC4, MIER2, AC015795.1, TNFRSF21, FOXRED2,
ROCK1, SUPT20H, ZNF596, PRKCZ, TM6SF1, GGA2, ENSG00000271727, ACVR2B, TAF1B, LINC02615, AC034102.3, NCOR1, FRMPD1, TNFRSF4, TMSB10, ARL8BP1, LOC105374328, SLC6A20, PCF11, AC004908.2, DDX5, SPOPL, TXNDC15, FLT3LG, KMT2B,
EGFL7, EOLA2-DT, ENSG00000204894, CEMIP2, ENSG00000224505, TSPAN3, GRIN2B, RNA5SP357, PRMT5-DT, LYL1, HMGCLL1, ACYP2, CHILL1, HCN1, DOCK8, ENSG00000280417, RCBTB1, AP000640.1, SNX6, POLR3C, CCDC194, TTYH2, MMD2, DCAF4, MED10,
KRTAP9-1, IGKV1D-43, ZNF835, AMN1, GABRB3, MBLAC1, HLCS-AS1, CCDC33, AL162311.3, TBXT, ENSG00000259923, TRNT1, LIFR, AL663074.1, ENSG00000251670, JUP, SUSD6, PDSS2, FAM221A, ENSG00000273677, PNLDC1, KIF12, ENSG00000224097, NAGPA-AS1, PRKAA2,
TOMM5, STEAP2, USP22, UNC5D, CCDC88C, MYO15A, RN7SKP186, LENG8-AS1, AC002428.1, PERP, ADIPOR2, PLSCR4, CSTF3, PMS2P3, RIMS1, NMNAT1, TPMT, ZNF395, ENSG00000263551, KLHDC7B, PHF13, AC079949.1, ZNF804B, GDAP1L1, SFT2D3,
ZBED3-AS1, RASGRF1, ZDHHC18, HCN3, DDHD1-DT, MDGA2, ZNF3, MRPL57, PAQR5-DT, AMFR, KCTD3, ENSG00000283580, AC104389.5, NR2C1, CLASP1, LINC01703, ENSG00000270177, SPATS2L, ENSG00000225264, ENSG00000253549, WDR59, SHOC2, ARFGEF1-DT, COX6C, CNIH3,
C11orf68, NOBOX, PRODHLP, KATNBL1, EPHX2, COX7A2, SEMA7A, C15orf40, ARMC8, EFNA1, COP1, SOX1, MTMR9, RNPC3-DT, PDE6D, USP27X-DT, PA2G4, KPTN, RNA5SP148, TSPAN7, WDFY3-AS2, ARID4A, SRP19, TUBA1B, XBP1,
CDKN2A, FAM78B, ZNF532, MAP3K8, PTPRT, MEIS2, SNX10-AS1, UNC13A, AC040914.1, AC093702.1, AGK, AC103702.1, ZNF549, BEND3, GTF3C4, LCP1, ZCCHC14, ZBED8L, ATG16L2, PINX1, HAND2-AS1, AC099684.3, WNT9B, SACK1B, NT5DC3,
PAFAH2, TYMS, TMEM147, ENSG00000224713, DHCR7, MAP3K9, TDRD9, PITPNC1, FURIN, DHRS11, DTX4, TET2, MOB3B, C14orf93, RAB8A, ENSG00000263293, NDRG4, PKN1, RAD51B, MAL, LY75-CD302, FAM178B, REXO1, LTBP2, YAP1P1,
MAP1LC3A, ENSG00000228801, MYSM1, ENSG00000263620, DHRS7B, GRIA4, LPCAT1, BOLL, BIN3, SF3A2, KISS1R, C6orf118, CD164, CA8, ARHGEF1, MAP7D2, PRICKLE3, RHBDD3, FBXO31, WIPI1, TRPM3, TRAF7, SNAP23, ENSG00000254332, SEC24A,
MIR3181, RN7SL1, LOC100128770, SFSWAP, ENSG00000241318, FAM169BP, OXCT2P1, NDE1, TTLL7, RN7SKP3, DOT1L, NMRK2, MELTF, ARPIN-AP3S2, PDSS1, NTRK1, COLGALT1, SERPINE2, FAM184A, ABCA2, ZNF462, LINC02055, THBS3, GABRA1, HS6ST1,
TRMT61A, ENSG00000229281, LPAR2, HOOK2, RARS1, EPB41L4A-DT, STK4, PDGFA, ENSG00000254860, HTT, ENSG00000280987, UBE2V1, BMAL2, KHSRP, SUCLA2, MCMDC2, KCNQ1DN, UBE2A, SOX2, WDFY3, CEP89, CFAP43, THSD1, HNF1A, UFD1-AS1,
DGLUCY, ENSG00000267592, RNF130, PPP1R42, NCOA5, NEDD4, PUS3, ALDOA, ENSG00000279193, GADD45GIP1, AC010913.1, IKZF4, MED18, SLC25A10, CENPW, ENSG00000255045, ENSG00000216285, COL13A1, E2F6, KLHDC3, DPY19L3-DT, ENSG00000259215, ADORA1, CPSF1, SREBF2,
LOC100131080, ADRA2A, NALF2, IFI6, RBP1, UPK3A, USP4, PPP1R13B, HAUS5, MAHAC, DAW1, FBXL14, C1orf216, EFNA2, TMEM64, NRP1, BCOR, GDPD3, RIN1, C1QTNF2, AC078909.1, CTSO, ENSG00000253553, EED, BNIP1
